# A4-FUK

Organism: Homo sapiens
Source: Harmonizome dataset COSMIC Cell Line Gene CNV Profiles
Set type: cell line
Association: gene-cell line associations by copy number variation of gene across cell lines
Measurement: copy number variation by microarray

High copy number (66):
- EIF4B (eukaryotic translation initiation factor 4B)
- MIR5087 (microRNA 5087)
- GJA8 (gap junction protein alpha 8)
- GPHRB (golgi pH regulator B)
- NBPF8 (NBPF member 8)
- VPS45 (vacuolar protein sorting 45 homolog)
- PLEKHO1 (pleckstrin homology domain containing O1)
- C1orf54 (chromosome 1 open reading frame 54)
- ANP32E (acidic nuclear phosphoprotein 32 family member E)
- APH1A (aph-1A gamma-secretase subunit)
- CA14 (carbonic anhydrase 14)
- PRPF3 (pre-mRNA processing factor 3)
- MRPS21 (mitochondrial ribosomal protein S21)
- RPRD2 (regulation of nuclear pre-mRNA domain containing 2)
- ARNT (aryl hydrocarbon receptor nuclear translocator)
- ECM1 (extracellular matrix protein 1)
- HORMAD1 (HORMA domain containing 1)
- FALEC (focally amplified lncRNA regulator of ECM1)
- TARS2 (threonyl-tRNA synthetase 2, mitochondrial)
- CTSK (cathepsin K)
- CTSS (cathepsin S)
- GOLPH3L (golgi phosphoprotein 3 like)
- ENSA (endosulfine alpha)
- MIR4257 (microRNA 4257)
- ADAMTSL4 (ADAMTS like 4)
- MCL1 (MCL1 apoptosis regulator, BCL2 family member)
- BICD1 (BICD cargo adaptor 1)
- FAR2 (fatty acyl-CoA reductase 2)
- OVCH1-AS1 (OVCH1 antisense RNA 1)
- ERGIC2 (ERGIC and golgi 2)
- OVCH1 (ovochymase 1)
- ST8SIA1 (ST8 alpha-N-acetyl-neuraminide alpha-2,8-sialyltransferase 1)
- ABCC9 (ATP binding cassette subfamily C member 9)
- CMAS (cytidine monophosphate N-acetylneuraminic acid synthetase)
- CCDC91 (coiled-coil domain containing 91)
- KLHL42 (kelch like family member 42)
- REP15 (RAB15 effector protein)
- MRPS35 (mitochondrial ribosomal protein S35)
- MANSC4 (MANSC domain containing 4)
- ETNK1 (ethanolamine kinase 1)
- C2CD5 (C2 calcium dependent domain containing 5)
- PPFIBP1 (PPFIB scaffold protein 1)
- PTHLH (parathyroid hormone like hormone)
- SMCO2 (single-pass membrane protein with coiled-coil domains 2)
- TM7SF3 (transmembrane 7 superfamily member 3)
- MED21 (mediator complex subunit 21)
- BMAL2 (basic helix-loop-helix ARNT like 2)
- FGFR1OP2 (FGFR1 oncogene partner 2)
- C12orf71 (chromosome 12 open reading frame 71)
- STK38L (serine/threonine kinase 38 like)
- BHLHE41 (basic helix-loop-helix family member e41)
- INTS13 (integrator complex subunit 13)
- MIR920 (microRNA 920)
- RASSF8 (Ras association domain family member 8)
- RASSF8-AS1 (RASSF8 antisense RNA 1)
- SSPN (sarcospan)
- MIR4302 (microRNA 4302)
- ITPR2 (inositol 1,4,5-trisphosphate receptor type 2)
- LINC00477 (long independently transcribed non-coding RNA 477)
- SOX5 (SRY-box transcription factor 5)
- LINC02909 (long independently transcribed non-coding RNA 2909)
- BCAT1 (branched chain amino acid transaminase 1)
- IRAG2 (inositol 1,4,5-triphosphate receptor associated 2)
- DNAI7 (dynein axonemal intermediate chain 7)
- ETFRF1 (electron transfer flavoprotein regulatory factor 1)
- KRAS (KRas proto-oncogene, GTPase)

Low copy number (5):
OR2T34, ADAM6, OR2T11, OR2T10, HCG4B
